Phenotype: decreased dentate gyrus size
Species: Rattus norvegicus
Database: Rat Genome Database, Mammalian Phenotype annotations
Description: reduced size of one of two interlocking gyri of the hippocampus formation that contains granule cells, which project to the pyramidal cells and interneurons of the CA3 region of the ammon gyrus
Identifier: MP:0012460
Synonyms: reduced dentate gyrus; reduced dentate gyrus size
Parent terms: is a abnormal dentate gyrus morphology

Genes whose perturbation gives this phenotype (1):
- Csf1r (colony stimulating factor 1 receptor): PMID:33450391
